# Atosiban

Organism: Homo sapiens
Source: DSigDB
Evidence: Therapeutic Target Database

Inhibitor (4):
AVPR1A, AVPR1B, AVPR2, OXTR
